# Tonsil-L2-Cycling

Organism: Homo sapiens
Source: Enrichr library Azimuth 2023
Set type: marker genes of a cell type
Resource: https://azimuth.hubmapconsortium.org/

Genes (9):
C1QB, C1QC, CD300LF, DAB2, IL22RA2, MMP9, MS4A6A, PLA2G7, SERPINA1
